# pituitary gland development

Organism: Gallus gallus
Source: Gene Ontology annotations
Aspect: biological process
Evidence codes: IBA biological aspect of ancestor; IEA electronic annotation; ISS sequence or structural similarity

The progression of the pituitary gland over time from its initial formation until its mature state. The pituitary gland is an endocrine gland that secretes hormones that regulate many other glands.

Genes annotated directly (6):
- A0A8V0YYM3: involved in, IEA
- HESX1 (HESX homeobox 1): involved in, IBA; IEA
- P79775: involved in, IBA
- SALL1 (spalt like transcription factor 1): involved in, IEA
- SIX3 (SIX homeobox 3): involved in, IEA; ISS
- SOX3 (SRY-box 3): involved in, ISS

Further genes annotated to more specific terms (1):
- NR3C1 (nuclear receptor subfamily 3 group C member 1)

Identifier: GO:0021983
Parent terms: is a gland development; part of diencephalon development; part of endocrine system development
Child terms with annotated genes: adenohypophysis development (1)
